# uracil DNA N-glycosylase activity

Organism: Gallus gallus
Source: Gene Ontology annotations
Aspect: molecular function
Evidence codes: IBA biological aspect of ancestor; IEA electronic annotation

Catalysis of the cleavage of the N-C1' glycosidic bond between the damaged DNA base and the deoxyribose sugar, releasing a free base and leaving an apyrimidinic (AP) site. Enzymes with this activity recognize and remove uracil bases in DNA that result from the deamination of cytosine or the misincorporation of dUTP opposite an adenine.

Genes annotated directly (2):
- UNG (uracil DNA glycosylase): enables, IEA; IBA
- SMUG1 (single-strand-selective monofunctional uracil-DNA glycosylase 1): enables, IEA

Identifier: GO:0004844
Synonyms: uracil-DNA glycosylase activity
Parent terms: is a deaminated base DNA N-glycosylase activity
Child terms with annotated genes: single-strand selective uracil DNA N-glycosylase activity (1)
